Organism: Mus musculus
Source: miEAA, miRWalk GO mature

microRNAs (2):
mmu-let-7b-5p mmu-miR-223-3p

microRNA set: GO0009650 uv protection
